Malignant neoplasm of pharynx
Homo sapiens, DisGeNET, all sources

UMLS: C0153405
Class: Neoplastic Process

Score 0.3 or more (2):
ADH1B, ADH7

Score below 0.1, mostly text-mined (35):
PIK3CA ADH1C ADH1A ADH4 ADH5 FAS ATM CALCA CTAG1B CYP1A1 CYP2E1 DNMT1 ERBB3 EZH2 GSK3B GSTM1 GSTP1 GSTT1 MSH6 IL1B MGMT TNF XRCC2 XRCC3 FADD
HDAC9 AKR1A1 ATG16L1 ATG2B ATG10 HELQ CTAG1A GSEC MIR146A MIR1269B
